Disease: common variable immunodeficiency 13
Species: Homo sapiens
Database: Rat Genome Database disease ontology annotations
Description: A common variable immunodeficiency that is characterized by recurrent bacterial infections, mainly affecting the respiratory tract, and associated with hypogammaglobulinemia and decreased numbers of B cells and that has material basis in heterozygous mutation in the IKZF1 gene on chromosome 7p12.
Identifier: DOID:0081155
Synonyms: CVID13; IKZF1-RELATED CONDITION; IKZF1-RELATED DISORDERS; PANCYTOPENIA DUE TO IKZF1 MUTATIONS
Parent terms: is a autosomal dominant disease; is a common variable immunodeficiency
Evidence codes: IAGP association of genotype and phenotype

Genes annotated directly (1):
- IKZF1 (IKAROS family zinc finger 1): IAGP from ClinVar; IAGP from OMIM; IAGP from ClinVar PMID:10463586; 3 more
